Organism: Homo sapiens
Source: KEA3, mentha library
Content: binding partners from mentha

Interacting proteins (10):
ACTA1, ACTC1, AIP, FABP3, FBXO4, HADHB, HSP90AA1, HSP90AB1, MYBPC3, TNNI3

Kinase: TNNI3K (TNNI3 interacting kinase)
